Organism: Homo sapiens
Source: Probes & Drugs

Targets (4):
- ALDH1A1 (aldehyde dehydrogenase 1 family member A1): biochemical pActivity 4.6
- CYP2C19 (cytochrome P450 family 2 subfamily C member 19): biochemical pActivity 4.55
- CYP2C9 (cytochrome P450 family 2 subfamily C member 9): biochemical pActivity 4.4
- CYP3A4 (cytochrome P450 family 3 subfamily A member 4): biochemical pActivity 5.65

Compound: PD226099
